MP_ABNORMAL_CORTICAL_VENTRICULAR_ZONE_MORPHOLOGY
Mus musculus, MSigDB 2026.2.Mm, Mammalian Phenotype Ontology

any structural anomaly of a transient region of the developing cerebral cortex that contains migrating neurons, radial glial cells, and a large population of cycling multipotent neural stem cells that generate newborn neurons

Exact source: MP:0008458

Members (26):
Smarca1, Arx, Trp53bp2, Ptbp2, Wdfy3, Wdr62, Kif20b, Thoc2, Dmrta2, Sptan1, Napa, Eml1, Cep135, Cep63, Hnrnpa3, Ccdc39, Zbtb18, Sox11, Dync1h1, Pax6, Psen1, Gnb1, Foxg1, Pcnt, Tuba1a,
Katnb1
